WWTR1-AS1 (Homo sapiens): relations recorded in curated interaction databases

WWTR1-AS1 interacts with TRIM25 (BioGRID) [PMID 29117863].